# abnormal langerhans cell physiology

Organism: Mus musculus (genes given as human orthologs)
Source: Harmonizome dataset MPO Gene-Phenotype Associations
Set type: phenotype
Association: gene-phenotype associations from phenotyping studies of knockout mice
Measurement: association by various assays depending on phenotype

atypical or failure of normal function of the stellate dendritic cell of myeloid origin, that appears clear on light microscopy and has a dark-staining, indented nucleus and characteristic inclusions (Birbeck granules) in the cytoplasm; Langerhans cells are found principally in the stratum spinosum of the epidermis, but they also occur in other stratified epithelia and have been identified in the lung, lymph nodes, spleen, and thymus (Mammalian Phenotype Ontology, MP_0005362)

Genes (16):
AHR, CCR2, CSF1, CSF1R, FSCN1, IFNG, IL10, IL17A, IL21R, MITF, MMP9, PTGER4, SIRPA, SUCNR1, TUB, XPA

Link: http://www.informatics.jax.org/searches/Phat.cgi?id=MP:0005362
